phosphopyruvate hydratase complex (GO:0000015)
Mus musculus, miEAA, GO Annotations indirect mature

microRNAs (35):
- mmu-miR-709
- mmu-miR-669d-5p
- mmu-miR-297a-5p
- mmu-miR-431-5p
- mmu-miR-30d-5p
- mmu-miR-665-3p
- mmu-miR-804
- mmu-miR-208a-5p
- mmu-miR-297c-5p
- mmu-miR-10b-5p
- mmu-miR-883a-5p
- mmu-miR-30c-5p
- mmu-miR-466l-3p
- mmu-miR-297b-5p
- mmu-miR-495-3p
- mmu-miR-1190
- mmu-miR-466o-3p
- mmu-miR-1192
- mmu-miR-3089-5p
- mmu-miR-301b-3p
- mmu-miR-3967
- mmu-miR-339-5p
- mmu-miR-10a-5p
- mmu-miR-706
- mmu-miR-669e-5p
- mmu-miR-30b-5p
- mmu-miR-24-3p
- mmu-miR-384-5p
- mmu-miR-30e-5p
- mmu-miR-30a-5p
- mmu-miR-466m-3p
- mmu-miR-539-5p
- mmu-miR-5121
- mmu-miR-218-5p
- mmu-miR-1195
